variegate porphyria
Xenopus laevis, Alliance of Genome Resources disease annotations

An autosomal dominant porphyria that is due to a deficiency of protoporphyrinogen oxidase (EC 1.3.3.4) in the LIVER, the seventh enzyme in the 8-enzyme biosynthetic pathway of HEME. Clinical features include both neurological symptoms and cutaneous lesions. Patients excrete increased levels of porphyrin precursors, COPROPORPHYRINS and protoporphyrinogen.

Identifier: DOID:4346
Synonyms: homozygous variegate porphyria; porphyria, South African type; porphyria variegata; PPOX deficiency; PPOX-related condition; protocoproporphyria
Parent terms: is a acute porphyria; is a Hepatic Porphyrias
Evidence codes: IEA electronic annotation

Associated genes (1):
- ppox.L (protoporphyrinogen oxidase L homeolog): implicated via orthology, IEA based on PPOX (Hsa)
